# negative regulation of Notch signaling pathway (GO:0045746)

Organism: Drosophila melanogaster
Source: FlyEnrichr library GO Biological Process GeneRIF Predicted zscore
Set type: genes predicted for the term from their co-expression with genes already linked to it

Genes (11):
- Chro (Chromator)
- CtBP (C-terminal Binding Protein)
- jumu (jumeau)
- nito (spenito)
- pod1 (pod1 coronin)
- pon (partner of numb)
- Prp40 (pre-mRNA processing factor 40)
- pzg (putzig)
- shg (shotgun)
- Wnt5 (Wnt oncogene analog 5)
- XNP (XNP)
